# blood vessel endothelium

Organism: Homo sapiens
Source: Harmonizome dataset TISSUES Text-mining Tissue Protein Expression Evidence Scores
Set type: tissue
Association: protein-tissue associations from automated text-mining of biomedical literature
Measurement: association by text-mining

Genes (1649):
ICAM1, NOS3, VCAM1, SELE, VEGFA, VWF, HBA1, HBA2, CDH5, KDR, FGF2, THBD, TNF, SELP, FLT1, FN1, F8, F3, AKT1, KNG1, EDN1, CD34, PLG, ANGPT1, ESAM,
ATR, PLAT, IL1B, ALB, ANGPT2, CCL2, CAV1, SERPINE1, TGFB1, VEGFC, CXCL8, SELL, MMP2, COL18A1, CLDN5, ACE, OLR1, FGF1, SOD2, OCLN, ITGA4, MMP9, MCAM, SEBOX, THBS1,
LYVE1, CD44, TIE1, IL6, CASP3, DECR1, HIF1A, ITGAM, TJP1, SERPINC1, PLAU, FLT4, NRP1, SRC, RAC1, RAC3, PGF, TFPI, ENG, PROX1, PDGFB, PROM1, IL1A, MBTPS1, DLL4,
PROCR, CXCL12, HMOX1, CAT, SCARB1, CD36, PTGS2, F2R, APOE, ITGAL, SCARB2, NPR1, PDPN, EFNB2, GUCY2C, JUN, ANXA5, CADM1, INS, EDNRA, CD68, SELPLG, ACVRL1, ICAM2, KLF2,
ADAMTS13, CD4, NFKBIA, NOTCH1, ADM, MPO, CRP, EPHB4, TIMP1, NOX4, PF4, TLR4, GJA4, PTGIR, ECE1, PXN, CD40LG, PCNA, LPL, MMP1, ITGB2, TIMP2, STAT3, ANG, MAEA,
ETS1, S1PR1, GJA1, TYMP, FGFR1, LDLR, GLB1, AQP1, ESM1, CDC42, CCN2, CSF2, ANXA2, PPARG, TP53, PLA2G1B, CD40, VCL, MAPK3, SLC2A1, ABCB1, PROS1, FTH1, F2, DNTT,
MADCAM1, IGF1, SDC2, FTL, ALPL, ALPG, ALPP, CXCL10, MTOR, NOS2, C5AR1, MMP14, HGF, VEGFB, NPPA, CD55, BAX, DNAH8, AGER, PDGFRB, CXCR2, ITGA2B, TAC1, TNFRSF1A, MYLK,
MET, F11R, MAPK14, APOH, HPSE, ITGB3, F7, ESR1, AOC3, VASH1, CLEC4M, EDN3, PTPN11, CALM1, CALM3, CALM2, CX3CL1, GJA5, PCLAF, ROBO4, SIRT1, NPPC, MAPK8, EGFL7, HSP90AA1,
JAG1, TF, HMGB1, LIPG, NOTCH4, PTGS1, EGR1, NT5E, ELANE, BMPR2, NES, PDGFC, PPARA, LPA, CASP8, STAB1, NRP2, GPIHBP1, THY1, CXCL1, GDF2, PTGIS, COX5A, VASP, ITGAV,
TSPO, ST8SIA2, HSPD1, CYBA, JAM3, HLA-B, GPX1, CTTN, EPHA2, CTNND1, GFAP, TXN, JAK2, CCN1, PRTN3, HEY1, CD59, F12, CX3CR1, CCL3, EGFR, BEND3, TFRC, GCH1, TAP1,
GAPDH, HSPA4, APLNR, SERPINF2, MMP3, GATA2, EPOR, CD58, SMAD2, CXCR3, ANGPTL4, PARP1, TRPV4, P2RY2, FASLG, CCM2, CCL5, CCL21, CD46, SCARF1, TLR2, RELA, EDNRB, CXCR1, NOS1,
AKR1B1, EFNA1, ID1, APOA1, TNC, TJP2, TRPC1, CCL13, GPX4, ITGA5, CLDN7, SPP1, SDC4, THBS2, KLKB1, CLDN1, GPX5, ICAM3, SPHK1, PTPN12, SDC1, SOX18, ITGB1, HBEGF, FOXO1,
MRC1, TGFBR1, ACTB, CDH2, TNFRSF1B, BCL2L1, HEY2, PTPRD, BMP4, TGFB2, MSN, ABCG2, F10, CXCL9, CXCL5, TRPC4, ACTG1, PCDH8, NID1, MMP7, VEGFD, STAT1, PDGFA, HMGCR, EDN2,
TIMP3, IL4, SMPD1, AMOT, COL4A3, CAV2, PSMC6, KRIT1, CCND1, PPBP, CLEC1B, ITGB4, DNM1, APOB, IL10, AZU1, ANTXR1, CLEC4G, CALCRL, NFE2L2, CDKN1A, FOXC2, C1QBP, DNM2, F5,
DDAH1, SERPINB1, LEP, CCR2, PLXND1, DPP4, PTN, S1PR3, TBXAS1, IFNA1, AGTR1, LOX, TAL1, IL2, LGALS3, CALCA, CD209, DCN, CDH1, SPARC, PROK1, CXCL16, CYP2J2, CASP9, PIGF,
ETV2, FCGRT, SOD3, BSG, TAT, LAMB2, PROC, PTGES, CXCR4, NOX1, ANPEP, UTS2, CDH13, PTEN, CCR5, RNASEH2A, NGF, PTAFR, FOS, CTSG, STX2, ADAMTS1, AQP4, EIF2AK3, STAB2,
MME, PTPN3, BIRC5, CD47, F2RL1, ITGA2, ABCA1, EDA, IGFBP7, MMRN1, METAP2, LGALS7, CD63, SEMA3A, ZHX2, FGFR2, DDAH2, FUT4, ILK, RTN4R, XDH, GLA, PDCD10, CXCL11, HRAS,
ADAM17, EPO, S100A9, IL33, RAC2, ROCK1, HECA, CNMD, SERPIND1, HRG, F9, RAMP2, INSR, FUT7, P4HB, IGFBP3, JUP, MIF, IL32, ACKR1, BMP2, CD79A, CR1, CTSS, REL,
MYD88, TAGLN, REN, TRPC3, LGALS1, PAK1, TGFBR2, HLA-C, ANXA1, RUNX1, STX1A, MAPK7, TYRO3, ROBO1, CREB1, UNC5B, ESR2, ADAM15, CD248, PDE5A, COL8A2, NR1I2, RETN, ROCK2, CTNNB1,
PLA2G4A, CEACAM1, EPAS1, BCL2, PPIG, DES, CD9, RPS6KB1, TGFB3, PRCP, RAPGEF3, CPB2, MDK, CARD17P, ABCG1, BMPER, ITGB8, TNFSF15, BMX, ARHGAP35, TMSB4X, HLA-E, MAPK11, LTA, AMOTL1,
CSN3, TEAD4, OSM, IKBKB, PDGFRA, FZD4, NR2F2, FYN, MMP13, PTPRJ, EMCN, ADA, NAMPT, SEMA3E, CTSB, GBP1, NOTCH3, MYLK3, TERT, EZR, ITGA6, BGN, PTPA, TLR3, CALR,
ERBB2, PLXNB1, NFAT5, AQP5, TFPI2, CMA1, TNFRSF11B, IDO1, PTK2, TNFSF10, SEMA4D, PDE9A, PNP, CD86, RHOJ, TXNIP, KRT1, KLK1, ALCAM, ADCY2, NPS, CD151, NR3C1, CCR3, JAM2,
ZNF580, PTGDS, CXCL6, CCR1, CXCL2, SP1, KAT5, IFNB1, HDAC9, ROCK1P1, ADAM10, PTPRB, PRDX5, THPO, MAP3K5, PRF1, BDKRB2, GIPC1, IL3, LTF, RARA, ACP3, VCAN, IRF1, GOT2,
NTN1, CXCL3, IGHV3-30, ATIC, CSK, KLF4, NPY, NUCLEOLIN, GAS6, BDKRB1, ITGB7, MAP2K1, SERPINE2, ANGPT4, TBXA2R, DUOX2, GJC1, KCNN4, SLC25A16, PPP1R12A, ABCC1, SYK, CAV3, CALD1, RDX,
EPHX2, GLYCAM1, GSTA4, CD93, BEND5, KITLG, CTSD, HOXD3, STK11, COL8A1, S100A4, MMP12, S100A8, ITGB6, GRB2, DUOX1, IRS1, ALOX5, CA4, BDNF, CCR7, ABCC3, TIAM1, TNFRSF12A, BIRC2,
RBPJ, IGF1R, CDK4, WT1, PRKD1, CD80, ADGRA2, NPHS1, ASS1, CYP1A1, FGL2, FLT3, CYP20A1, NCAM1, GP1BA, FLNA, COL4A2, CD163, ECE2, GPC1, SMAD5, MYH11, CDK2, ICAM4, NFKBIB,
CDKN1B, NR3C2, AHR, ATP5PF, HLA-A, MARVELD2, APLN, GSTA1, RET, ITGB1BP1, GSTA2, AQP3, S1PR2, ANGPTL1, PKN1, CTSA, GSTA3, IL1RN, SMPD2, GPR4, MMP10, FES, HAS1, TBX1, GIT1,
RARRES2, MELTF, EPHB2, FURIN, SMAD3, SEMA3F, CLEC14A, TACR1, GOT1, FUT2, NTN4, HLA-G, PTPRC, LYZ, MX1, ADGRG6, ERVW-1, ITGA1, CHGA, MKI67, FABP4, CDKN2A, RGS5, FGF4, TRPC6,
NOTCH2NLA, PI3, S100A10, IL17A, LMO2, JAK1, NOX5, NOTCH2, MIR17, LEPR, CCL20, AOC2, CCL17, BECN1, MAPK1, ACE2, EMILIN1, PLVAP, SHH, METAP1, EEA1, PTK2B, PLXDC1, AXL, MGAM,
VASH2, MMP25, IL1R1, FUT3, MICA, CCL7, NDP, DLL1, MNX1, NPR3, SST, TPM1, IL18, ARHGEF12, FOXP2, IFNG, NGFR, PF4V1, S100A13, GPR55, FBLN5, AR, MAP2K3, CYSLTR2, OR10A4,
CD99L2, ENO2, RRM1, CUL5, NOG, MFGE8, B2M, BMP10, WNT2, CEACAM8, AMOTL2, GZMB, LAMP1, RAMP3, CCL4, ABCC4, ANGPTL2, RASA1, MIR21, SPHK2, PDE4A, ISL1, NOSIP, H3-3B, H3-3A,
ATF3, VHL, BCAM, MLEC, GSR, FUT6, GCLC, IRF3, PODXL, ARF3, ELN, NOSTRIN, CD69, ERAP1, ATF4, SOX17, AAMP, CBS, CYP2C9, ATF2, FGF7, ABO, CCBE1, GATA4, GLRX,
MARK3, FRS2, ENTPD1, SMAD4, EFNB1, CLDN3, MEOX2, PLCG1, BCL2L11, MBP, LY96, H3-7, TIMP4, CFH, CLIC4, KRT18, ATL3, SOCS3, ITGA3, ZYX, ACKR5, CA2, BIRC3, C3, ENPEP,
FBN1, TEK, TAF8, UCP2, HOXA9, SERPINA4, SLC16A7, PON1, RHOB, P2RX1, SHB, MIR221, RAPGEF1, SPRY1, VAV2, HSP90B1, CCL11, LRPAP1, HLA-DRB1, GJB6, DSP, FGD5, MMP8, TRAF6, VEZF1,
EPHA1, XIAP, RPSA, SMAD7, CRK, PPIA, GHRL, PPARD, RBMS1, ERN1, CAMKK2, AIFM1, MIR210, PIK3CG, NPPB, FCGR1A, VSX1, CP, CSF1R, CD38, MARCKS, BGLAP, CXCL13, ATF6, EPC2,
HDGF, PINX1, FPR2, IFI16, MIR222, CAST, POMC, HDAC3, TRPV1, CXCR6, KRT15, PTGER4, RUNX2, IGF2, HRH1, MEF2C, VCP, CIITA, LAP3, GSK3B, GPER1, PLA2G6, SERPINA12, AGT, CGN,
RBFOX3, STAT6, PGR, IQGAP1, P2RX4, AKAP12, SPNS2, PFN1, RAP2B, PKD1, RAB1B, ID3, STC1, NANOG, IRAK1, SAR1A, IL13, ARHGEF15, DICER1, PLAUR, VLDLR, CMKLR1, ENO1, HSF1, FST,
PTPN1, MYOCD, SERPINF1, PIK3R2, STIM1, CABIN1, ARF6, CD276, PTH, HPX, EPHA7, HP, APOC3, CPM, SRF, SPTA1, FCGR2A, LTB4R, SERPINA5, MAMDC4, IL2RA, RICTOR, ADK, NFKBIE, PSMA7,
IL15, MMRN2, HPR, MARVELD3, RASIP1, NUS1, CRYZ, SLC1A5, ARHGEF1, CYBB, CCL19, RIGI, RFC2, PLPP3, DDIT3, CBL, SERPINB2, PCDH12, CCN3, TLR1, XBP1, ADGRB1, MAPKAPK2, CNN1, NSF,
HSPA1A, PKD1P6, MMP19, CSF1, CYP2C8, G6PD, CCR4, CHST2, MAPK9, CIB1, RNASE1, L1CAM, MGAT5, TLR9, HDAC5, WASL, LAMP2, ATP6AP2, PROK2, LAMA4, M6PR, TRPC5, PTHLH, TK1, FGF5,
MB, FOLH1, SRY, ADAM8, CD300LG, CCL4L2, AQP7, SMTN, ADM2, HMOX2, AVP, COG2, MGP, CD19, AIF1, CCN5, CCL4L1, EGLN2, GCG, MCM8, TNFAIP3, NDST1, ENTPD5, CNR1, HDAC7,
TSR2, COL4A1, ADORA2A, CFHR1, SELENOS, CD33, CHST1, MDM2, APCS, CHRNA4, PTS, MYOF, SAA1, GSN, VDR, IL19, SLCO2A1, SNX17, KRAS, CD109, PLA2G10, RAP1A, GATA6, BMPR1A, SRGN,
SLC29A2, CRIM1, UST, SSTR3, TES, HABP2, ELAVL1, MESP1, RCAN1, HOXD9, DPT, ARRB1, FLNB, CYP1B1, HSPA12B, TUBA1A, TNFSF4, CCL8, CFP, WARS1, DLK1, ERBB4, PRL, CAVIN1, EPHA4,
LGALS9, EPB41, COL1A2, SCG2, ITGA9, SLC16A4, MUC1, PNMA2, NFATC3, MIR146A, CASP2, DAG1, TNNT2, EPHA3, RLN2, CTSV, PTX3, VIP, C3AR1, CCR6, PARD6A, NQO1, TXNRD1, ST3GAL3, LIMK1,
SPN, GAB1, EPHB3, FUT5, PLA2G2A, CHST4, SLC29A1, CSN1S1, GCHFR, MYEF2, RRAS, SLC6A6, PLEK, OGT, PDE2A, RDH11, SLC38A2, SLC22A8, TJP3, CCN6, MRPS7, PRKG1, GCLM, CD24, AKT2,
ANK1, DMD, SCUBE1, DNASE1, SLC16A3, C1S, GLO1, FOXP3, S100B, DUSP4, RTN4, CREG1, ABCC5, NECTIN1, HAS2, GLP1R, CPB1, SEMA3C, HS3ST1, LBP, TGM2, ITGB5, CCL27, CTSL, LAMA5,
NF1, MAP2, DAB2IP, GLUL, B3GALNT1, CFHR3, SLC38A1, ENPP2, LUM, SIRT2, S100A12, NKX2-5, PRDX1, ARHGEF2, SLC7A5, PIGA, LARS1, HDC, FERMT3, KEAP1, CTLA4, ORAI1, CXADR, ALK, SOX2,
NINJ1, PTCH1, RIPK1, DUSP1, HDAC1, EFNA2, CCN4, IRF6, FBLL1, TXN2, PLA2G7, GP9, JAG2, CTSC, VIL1, VAV1, HNF4A, HSH2D, BPI, H2AX, TSPAN12, BET1, GAN, FGFBP1, SFRP1,
IGFBP1, FKBP1A, EFEMP1, TRPM4, LMNA, SLC11A2, SYP, MIR27B, FSCN1, MYH9, KLF10, CD83, MGAT3, KL, MTHFR, NFATC1, CLEC1A, HMGA2, FOXO4, PDXK, YME1L1, MFAP5, B3GAT1, ADIPOR1, ANGPTL3,
ISG20, UTS2R, TFAM, ADRB2, TGFBI, AKR1C3, LTC4S, RGCC, KLRC3, EVC, TMEM74, PAK4, MIR223, LPO, FSCN3, TNFRSF25, IHH, AAAS, KRT8, APOA2, CD81, TBX18, RIPK4, ISM1, PDGFD,
PVR, CYP2B6, IL17RC, COMP, FOXC1, AFP, GNAQ, SERPING1, FUT1, TRAF3, TIRAP, SH2B3, IL33R, HOXD10, FOXF1, FSCN2, RAB27A, WNT1, TRPM7, PLXNA1, EPX, P2RY6, SAG, ICMT, SLC7A2,
LIMA1, PIGC, ADGRL4, AGGF1, CHAT, NEO1, THBS4, HOXA5, RMDN3, LGALS8, SDHAF2, CCL22, EGFL6, LRP2, MAP2K4, TNFSF14, ENTPD2, NRAS, DHFR, AQP8, IFITM2, RAP1B, TRAF2, BMP7, CLDN4,
FILIP1L, CSF3, ASL, IGFBP5, BMI1, MECOM, KRT14, CAMP, ACHE, HSD17B1P1, SIRPA, POR, RAMP1, GOLPH3, RALA, PYM1, TICAM2, IL7, S100A1, TSR1, FOXO3, ANXA2R, EDF1, PLGLB1, TOP1,
DKK1, P2RX7, MIR217, BCAR1, PLEC, PROKR1, GUSB, GCNT1, NOD1, SLC16A1, SEMA6A, TYK2, EGLN3, LCK, NBPF8, MAP4, SLCO1C1, KRT19, FSTL1, FBL, UGCG, UCN, SLC4A11, RB1, NR4A1,
ETS2, RASGRP2, MPL, KLRK1, APP, CORO1A, ANXA7, NME2, ADGRE5, GGT1, CCNB1, CCDC88A, ARAP3, TNFSF11, GUCY1B1, MST1, PGK1, DIABLO, ADRB1, DUSP5, CREBBP, FADD, HSD3B1, LCAT, CCR8,
ZC3H12A, JUNB, IGHV3-21, TNS1, GDF15, MOG, CFLAR, TRAF1, ANXA6, CHID1, WNT7B, MIR19A, DNMT1, ST3GAL4, ID2, MMD, KCNJ2, CAPN2, CCL1, CASP6, HEYL, PRNP, NBPF10, STK35, GREM2,
PRDX6, EIF4EBP1, ARG1, RAB37, CCL26, SPRED1, GP6, ADCY6, RNASE3, GRP, ZFAT, CTH, GDNF, NAB2, RPL29, HOXA1, FOXM1, TSPAN4, IGFBP2, SLC7A1, MGST2, HOXB2, PTGFR, SERPINH1, NLRP3,
EFNA3, LPAR2, AFTPH, GHSR, SLC6A7, MPIG6B, UCP1, CRYAB, FLRT2, CA9, LYN, ABCC6, FGF10, IL18R1, FGFR3, ERBB3, ZNF83, SLC2A2, TPH1, NANP, TCF4, KCNMA1, COL4A5, SETD5, FMOD,
ODC1, H4C3, H4C2, H4C1, H4C6, H4C5, H4C4, H4C12, H4C11, H4C9, H4C8, H4C15, H4C14, HSPA5, H4C13, GREM1, CD22, RNH1, LAMA3, NRG1, H4C16, SEMA4A, BAMBI, EML1, PNMA1,
APOC2, KLF6, OXTR, SOX9, ATM, CCR10, CCL23, CETP, WNT5A, NLRP12, ZMPSTE24, ZDHHC21, MIB1, BCHE, WNT3A, ALDH1A2, NKX2-3, RELB, NOX3, ADCY10, IGHV3-66, ATP2A3, MBL2, KCNN3, RECK,
ATL1, TMEM100, ABCC8, ARNT, SH2D2A, PPFIBP1, PTPRO, RIN2, EPHB1, MYL12A, DROSHA, MAPT, TMIGD2, RBP1, SPR, NR1H4, DNAJC1, SFTPC, HRH2, PPP1R16B, THSD7A, STXBP5, PNPLA2, TRIB3, BCAN,
PRKN, ADIPOR2, F2RL2, FGD1, CD7, HEG1, DIPK1C, DIPK1A, A4GALT, CRHR2, SERP1, S1PR5, LIMK2, IL6R, IGFBP6, CTRL, HES4, DIPK1B, HAS3, CFB, SSTR4, KRT3, SGPP2, RPS6, MIR31,
KRT7, CD177, SMARCA2, TNNI3, LCN2, BMP6, ACTA2, LRP5, IL17F, LIMS1, KNDC1, BEND2, EFNA4, CASP7, NECTIN2, FCGR2B, CLN5, CAMK2G, CHST3, CASR, IFITM1, GLG1, SRRM1, GRN, SIRT6,
CYFIP2, GADD45A, NHERF2, STX4, ECM1, CLEC11A, ANTXR2, LDHA, MGAT4C, RACK1, IL5, ITLN1, ANXA4, ITGAX, LTBR, PRKD2, BANF1, FAP, MAP1LC3A, EHD3, APOL4, CCL15, ELP1, VIM, TRAF4,
NDRG1, ISG15, ADORA2B, CERCAM, PLA2G5, FERMT2, RAB4A, PRDX2, PTPRM, ALOX12, E2F1, ITSN1, ABL2, CYP27A1, JAK3, SLC39A8, E2F2, ADAM12, CPA6, LXN, PDPK1, CRH, CFTR, IGF2R, RHOA,
HSPA9, BHLHE22, SERPINA10, IKBIP, CLDN12, ANKRD1, AFDN, CNGA2, NR4A3, COXFA4L3, CGNL1, PPP1R16A, PRKCA, PDIA3, TG, ABCA6, IMP3, ABCA10, TMEM207, ENKUR, PRR16, ABCA8, UBE2D3, TOX2
